# ventral trunk neural crest cell migration

Organism: Sus scrofa
Source: Gene Ontology annotations
Aspect: biological process
Evidence codes: IEA electronic annotation

The movement of trunk neural crest cells from the neural tube, travelling ventrally through the anterior half of each sclerotome. Trunk neural crest cells that remain in the sclerotome form the dorsal root ganglia containing the sensory neurons. Trunk neural crest cells that continue more ventrally form the sympathetic ganglia, the adrenal medulla, and the nerve clusters surrounding the aorta.

Genes annotated directly (3):
- NRP1 (neuropilin 1): involved in, IEA
- NRP2 (neuropilin 2): involved in, IEA
- SEMA3F (semaphorin 3F): involved in, IEA

Identifier: GO:0036486
Synonyms: trunk NCC migration through anterior sclerotome; trunk NCC migration within somite; ventral trunk NCC migration
Parent terms: is a trunk neural crest cell migration
